Organism: Homo sapiens
Source: miEAA, GO Annotations indirect mature

microRNAs (112):
- hsa-miR-6766-5p
- hsa-miR-6735-3p
- hsa-miR-214-5p
- hsa-miR-215-5p
- hsa-miR-3679-3p
- hsa-miR-761
- hsa-miR-5703
- hsa-miR-548ae-3p
- hsa-miR-583
- hsa-miR-6756-5p
- hsa-miR-548aj-3p
- hsa-miR-615-5p
- hsa-miR-124-3p
- hsa-miR-363-5p
- hsa-miR-33b-5p
- hsa-miR-3619-5p
- hsa-miR-4496
- hsa-miR-4736
- hsa-miR-3977
- hsa-miR-6792-3p
- hsa-miR-651-3p
- hsa-miR-542-3p
- hsa-miR-4483
- hsa-miR-4446-5p
- hsa-miR-153-5p
- hsa-miR-4261
- hsa-miR-15a-5p
- hsa-miR-26b-5p
- hsa-miR-5008-3p
- hsa-miR-210-3p
- hsa-miR-504-3p
- hsa-miR-1270
- hsa-let-7a-5p
- hsa-miR-16-5p
- hsa-miR-548x-3p
- hsa-miR-6838-5p
- hsa-miR-7155-5p
- hsa-miR-4666b
- hsa-miR-548h-3p
- hsa-miR-4438
- hsa-miR-548bb-3p
- hsa-miR-6826-3p
- hsa-miR-15b-5p
- hsa-miR-4659b-3p
- hsa-miR-3195
- hsa-miR-7151-3p
- hsa-miR-8071
- hsa-miR-6736-5p
- hsa-miR-4763-3p
- hsa-miR-7150
- hsa-miR-548d-3p
- hsa-miR-548z
- hsa-miR-1272
- hsa-miR-6749-5p
- hsa-miR-486-5p
- hsa-miR-6880-5p
- hsa-miR-335-5p
- hsa-miR-1207-5p
- hsa-miR-548ah-3p
- hsa-miR-4279
- hsa-miR-6745
- hsa-miR-101-3p
- hsa-miR-6748-3p
- hsa-miR-3165
- hsa-miR-195-5p
- hsa-miR-654-3p
- hsa-miR-1262
- hsa-miR-2861
- hsa-miR-4434
- hsa-miR-6741-5p
- hsa-miR-6795-3p
- hsa-miR-636
- hsa-miR-218-5p
- hsa-miR-27b-3p
- hsa-miR-4766-5p
- hsa-miR-6807-5p
- hsa-miR-4659a-3p
- hsa-miR-1293
- hsa-miR-620
- hsa-miR-26a-5p
- hsa-miR-5581-3p
- hsa-miR-4516
- hsa-miR-1252-5p
- hsa-miR-1250-3p
- hsa-miR-4643
- hsa-miR-7704
- hsa-miR-192-5p
- hsa-miR-125b-5p
- hsa-miR-214-3p
- hsa-miR-548am-3p
- hsa-miR-6737-3p
- hsa-miR-942-5p
- hsa-miR-548j-3p
- hsa-miR-7157-3p
- hsa-miR-4691-5p
- hsa-miR-497-5p
- hsa-miR-1-3p
- hsa-miR-4531
- hsa-miR-424-5p
- hsa-miR-6889-3p
- hsa-miR-7850-5p
- hsa-miR-8485
- hsa-miR-4701-3p
- hsa-miR-548ac
- hsa-miR-122-5p
- hsa-miR-584-3p
- hsa-miR-33a-5p
- hsa-miR-4731-5p
- hsa-miR-1246
- hsa-miR-548aq-3p
- hsa-miR-6887-3p
- hsa-miR-580-3p

microRNA set: vitamin D receptor signaling pathway (GO:0070561)
